ATPase-coupled intramembrane lipid carrier activity
Caenorhabditis elegans, Gene Ontology annotations

Catalysis of the movement of lipids from one membrane leaflet to the other, driven by ATP hydrolysis. This includes flippases and floppases.

Identifier: GO:0140326
Parent terms: is a intramembrane lipid carrier activity; is a ATP-dependent activity
Child terms with annotated genes: floppase activity (1)
Aspect: molecular function
Evidence codes: IBA biological aspect of ancestor; IEA electronic annotation; IMP mutant phenotype

Genes annotated directly (1):
- tat-1 (Phospholipid-transporting ATPase tat-1): enables, IMP PMID:17540571; IMP PMID:18436785; IEA; IBA

Genes annotated directly: enables, IEA; IBA (5):
- tat-2 (Phospholipid-transporting ATPase)
- tat-3 (Phospholipid-transporting ATPase)
- tat-4 (Phospholipid-transporting ATPase)
- tat-5 (Phospholipid-transporting ATPase;putative phospholipid-transporting ATPase tat-5)
- tat-6 (Phospholipid-transporting ATPase)
